GO term: negative regulation of activated T cell proliferation
Species: Homo sapiens
Database: Gene Ontology annotations
Description: Any process that stops, prevents or reduces the rate or extent of activated T cell proliferation.
Identifier: GO:0046007
Synonyms: down regulation of activated T cell proliferation; down-regulation of activated T cell proliferation; downregulation of activated T cell proliferation; negative regulation of activated T lymphocyte proliferation; negative regulation of activated T-cell proliferation; negative regulation of activated T-lymphocyte proliferation
Parent terms: is a negative regulation of T cell proliferation; is a regulation of activated T cell proliferation
Regulates: negatively regulates activated T cell proliferation
Aspect: biological process
Evidence codes: IDA direct assay; IEA electronic annotation; IMP mutant phenotype; ISS sequence or structural similarity; NAS non-traceable author statement

Genes annotated directly (9):
- ARG1 (arginase 1): involved in, IEA
- CD274 (CD274 molecule): involved in, IMP PMID:12538684
- FOXP3 (forkhead box P3): involved in, NAS PMID:11483607
- LAPTM5 (lysosomal protein transmembrane 5): involved in, IEA
- LGALS9 (galectin 9): involved in, IMP (occurs in mesenchymal stem cell) PMID:23817958
- LILRB4 (leukocyte immunoglobulin like receptor B4): involved in, IMP (occurs in myeloid dendritic cell, human) PMID:19380766
- MIR181C (microRNA 181c): acts upstream of, IDA PMID:21112091
- PDCD1LG2 (programmed cell death 1 ligand 2): involved in, IMP PMID:12538684
- PRKAR1A (protein kinase cAMP-dependent type I regulatory subunit alpha): involved in, IMP PMID:17911601

Genes annotated directly: involved in, ISS; IEA (5):
BTN2A2, CRTAM, PRNP, RC3H1, SCRIB
